Organism: Homo sapiens
Source: miEAA, miRPathDB GO Biological process mature

microRNAs (15):
hsa-miR-34c-5p, hsa-miR-125a-5p, hsa-miR-6836-5p, hsa-miR-200c-3p, hsa-miR-21-5p, hsa-miR-206, hsa-miR-6132, hsa-miR-101-3p, hsa-miR-1-3p, hsa-miR-9-5p, hsa-miR-126-3p, hsa-miR-1-5p, hsa-miR-146a-5p, hsa-miR-200b-3p, hsa-miR-429

microRNA set: positive regulation of axonogenesis
